Relations of Homo sapiens SLC3A1 in MSigDB transcription factor motif sets, through Pathway Commons

SLC3A1 has its expression controlled by HNF1A; TBP.